# Ocular pain

Organism: Homo sapiens
Source: Human Phenotype Ontology gene annotations

An unpleasant sensation characterized by physical discomfort (such as pricking, throbbing, or aching) localized to the eye.

Genes with this phenotype in their diseases (13):
- GRHL2 (grainyhead like transcription factor 2): Posterior polymorphous corneal dystrophy (ORPHA:98973, very rare)
- VSX1 (visual system homeobox 1): Posterior polymorphous corneal dystrophy (ORPHA:98973, very rare)
- TACSTD2 (tumor associated calcium signal transducer 2): Gelatinous drop-like corneal dystrophy (ORPHA:98957, frequent)
- COL8A2 (collagen type VIII alpha 2 chain): Posterior polymorphous corneal dystrophy (ORPHA:98973, very rare)
- CHST6 (carbohydrate sulfotransferase 6): Macular corneal dystrophy (ORPHA:98969, occasional)
- OVOL2 (ovo like zinc finger 2): Posterior polymorphous corneal dystrophy (ORPHA:98973, very rare)
- SCN9A (sodium voltage-gated channel alpha subunit 9): paroxysmal extreme pain disorder (OMIM:167400)
- SLC39A14 (solute carrier family 39 member 14): hyperostosis cranialis interna (OMIM:144755, very rare)
- CTNS (cystinosin, lysosomal cystine transporter): Juvenile nephropathic cystinosis (ORPHA:411634, frequent)
- ZEB1 (zinc finger E-box binding homeobox 1): Posterior polymorphous corneal dystrophy (ORPHA:98973, very rare)
- GNAQ (G protein subunit alpha q): Sturge-Weber syndrome (ORPHA:3205, occasional)
- TGFBI (transforming growth factor beta induced): Granular corneal dystrophy type I (ORPHA:98962, occasional); Lattice corneal dystrophy type I (ORPHA:98964, frequent); Thiel-Behnke corneal dystrophy (ORPHA:98960, frequent)
- COL17A1 (collagen type XVII alpha 1 chain): Epithelial recurrent erosion dystrophy (ORPHA:293381, very frequent); epithelial recurrent erosion dystrophy (OMIM:122400)

Further genes annotated to more specific terms (3):
AGBL1, SLC4A11, TCF4

Identifier: HP:0200026
Synonyms: Eye pain
Parent terms: is a Abnormal eye physiology; is a Pain in head and neck region
Child terms with annotated genes: Eye movement-induced pain (5)
